Disease: Reticular Dystrophy of Retinal Pigment Epithelium
Species: Homo sapiens
Database: Rat Genome Database disease ontology annotations
Identifier: DOID:9005232
Parent terms: is a dystrophies primarily involving the retinal pigment epithelium
Evidence codes: ISO sequence orthology

Genes annotated directly (1):
- CRYBA1 (crystallin beta A1): ISO PMID:21266465
